Gene list: orc
Species: Homo sapiens
Database: Harmonizome dataset GeneRIF Biological Term Annotations
Description: A multisubunit complex that is located at the replication origins of a chromosome. (Gene Ontology, GO_0000808)
Set type: biological term
Association: gene-biological term associations from literature-supported statements describing functions of genes
Measurement: association by literature curation

Genes (7):
ORC1, TOP1, TERF2, ORC6, LRWD1, DBF4, ORC2
